GO term: prostaglandin catabolic process
Species: Rattus norvegicus
Database: Gene Ontology annotations
Description: The chemical reactions and pathways resulting in the breakdown of prostaglandin.
Identifier: GO:1905344
Synonyms: prostaglandin breakdown; prostaglandin catabolism; prostaglandin degradation
Parent terms: is a prostanoid catabolic process
Aspect: biological process
Evidence codes: IBA biological aspect of ancestor; IDA direct assay; IEA electronic annotation; ISO sequence orthology; ISS sequence or structural similarity

Genes annotated directly (7):
- Hpgd (15-hydroxyprostaglandin dehydrogenase): involved in, IEA; ISO
- Cbr1l1 (carbonyl reductase 1 like 1): involved in, IDA PMID:7705364
- Lypla2 (lysophospholipase 2): involved in, ISS; IBA; ISO
- Cbr1l2 (carbonyl reductase 1 like 2): involved in, IDA PMID:7705364
- Abhd16a (abhydrolase domain containing 16A, phospholipase): involved in, ISO
- Cyp4f4 (cytochrome P450, family 4, subfamily f, polypeptide 4): involved in, IDA PMID:9344476
- Cbr1 (carbonyl reductase 1): involved in, IDA PMID:7705364
